Organism: Homo sapiens
Source: miEAA, miRWalk GO mature

microRNAs (4):
hsa-miR-10a-5p, hsa-miR-181a-5p, hsa-miR-193b-3p, hsa-miR-335-5p

microRNA set: GO0005579 membrane attack complex
